positive regulation of mRNA 3'-end processing
Homo sapiens, Harmonizome dataset GO Biological Process Annotations 2023

Any process that activates or increases the frequency, rate or extent of mRNA 3'-end processing. (Gene Ontology, GO_0031442)

Link: http://amigo.geneontology.org/amigo/term/GO_0031442
Set type: biological process
Association: gene-biological process associations from curated gene annotations
Measurement: association by literature curation

Genes (10):
DHX36, LEO1, PEX2, CDC73, HSF1, NUDT21, CPEB3, NCBP2, NCBP1, CPEB1
